Organism: Saccharomyces cerevisiae
Source: YeastEnrichr library GO Biological Process 2018
Set type: genes annotated to a Gene Ontology biological process

Genes (66):
ACK1, ACT1, BIT61, CIS3, CWH43, DAN4, FAT3, FMP45, HLR1, HRD1, INA1, KIC1, KTR6, KTR7, LST8, MID2, MSB2, MTL1, PAU1, PAU10, PAU11, PAU12, PAU13, PAU14, PAU15,
PAU16, PAU17, PAU18, PAU19, PAU2, PAU20, PAU21, PAU22, PAU23, PAU24, PHO85, PMT1, PMT2, PMT3, PMT5, PMT6, PMT7, SBE2, SBE22, SIM1, SKG1, SKN1, SLG1, SNF1, SPI1,
SPS2, SRL1, SUR7, TAX4, TCO89, TIP1, TIR1, TIR2, TIR3, TIR4, TSC11, UTR2, WSC2, YNL194C, ZEO1, ZRG8

Set: fungal-type cell wall organization (GO:0031505)
